detection of chemical stimulus involved in sensory perception (GO:0050907)
Caenorhabditis elegans, WormEnrichr library GO Biological Process 2018

Set type: genes annotated to a Gene Ontology biological process

Genes (96):
gcy-9, kin-29, sra-10, sra-11, sra-12, sra-13, sra-14, sra-32, sra-33, sra-34, sra-35, sra-36, srb-18, srb-19, srh-132, srh-154, srh-159, srh-166, srh-167, srh-169, srh-170, srh-171, srh-172, srh-173, srh-174,
srh-177, srh-178, srh-179, srh-180, srh-181, srh-182, srh-183, srh-184, srh-185, srh-186, srh-187, srh-190, srh-192, srh-193, srh-194, srh-195, srh-199, srh-200, srh-201, srh-203, srh-204, srh-206, srh-207, srh-208, srh-209,
srh-24, srh-25, srh-252, srh-270, srh-271, srh-272, srh-274, srh-275, srh-276, srh-277, srh-279, srh-281, srh-282, srh-283, srh-284, srh-286, srh-287, srh-288, srh-289, srh-290, srh-291, srh-292, srh-293, srh-295, srh-296,
srh-297, srh-298, srh-299, srh-300, srh-301, srh-303, srh-304, srh-308, srh-39, srh-40, srh-85, srh-87, srh-88, srh-89, srh-92, srh-95, srh-97, srh-98, srh-99, tax-4, Y105C5B.8
